Set: Spinal Cord Diseases
Species: Homo sapiens
Database: Enrichr library DisGeNET
Set type: genes associated with a disease
Resource: https://www.disgenet.org

Genes (39):
NR1I2, ADA, IL10, HLA-C, CXCL8, IL15, CSF2, F2R, AMN, DPYSL5, IL2RB, PTPN13, MMP9, ATF7IP, IL17A, IL6, LAMC2, BMP4, ABCD1, CNTN2, THBS1, VDR, FOXP3, PWAR1, BTD,
MBP, HLA-DRB1, TTR, MTHFR, IFNG, HIF1A, SPP1, GNPTAB, APP, DKK1, TNF, SLC52A2, IL2, CD38
